phosphatidylinositol-3,4-bisphosphate binding
Dictyostelium discoideum, Gene Ontology annotations

Binding to phosphatidylinositol-3,4-bisphosphate, a derivative of phosphatidylinositol in which the inositol ring is phosphorylated at the 3' and 4' positions.

Identifier: GO:0043325
Parent terms: is a phosphatidylinositol bisphosphate binding
Aspect: molecular function
Evidence codes: IBA biological aspect of ancestor; IDA direct assay; IMP mutant phenotype

Genes annotated directly (11):
- DDB_G0283415 (hypothetical protein): enables, IBA
- DDB_G0271806 (RapGAP/RanGAP domain-containing protein): enables, IDA PMID:30194235
- dagA (PH domain-containing protein): enables, IMP PMID:15668169; IBA
- DDB_G0272486 (Arf guanyl-nucleotide exchange factor): enables, IDA PMID:23915312
- DDB_G0284337 (hypothetical protein): enables, IDA PMID:30194235
- DDB_G0269272 (hypothetical protein): enables, IDA PMID:35186938
- DDB_G0281265 (hypothetical protein): enables, IBA
- pakC (PAKA subfamily protein kinase): enables, IDA PMID:15483055
- DDB_G0271108 (hypothetical protein): enables, IBA
- DDB_G0275795 (PH domain-containing protein): enables, IDA PMID:35379834
- DDB_G0282055 (C2 domain-containing protein): enables, IDA PMID:30194235; IDA PMID:36524124
